Transcription factor: MXD4 (MAX dimerization protein 4)
Species: Homo sapiens
Database: ChEA3 tissue library, ovary
Content: genes co-expressed with the factor in samples of this tissue

Co-expressed genes (300):
ADGRA2, CTBP1, DGCR2, NPEPL1, VPS51, SBF1, PGAP6, RBM14-RBM4, PCNX3, ABCA2, STAB1, LRP5, AC016739.2, PLXNB2, MAN2C1, DOCK6, MEGF6, RXRA, ARHGEF10L, PARP10, OBSCN, SLC38A10, CSKMT, LRP1, MAU2,
RNPEPL1, SGSH, AHDC1, GAK, FCGR2A, SRCAP, LZTR1, BRD1, ANAPC2, CELSR1, WDR13, DAB2IP, KDM4B, TRAPPC12, ZFTRAF1, DNAJC5, CTC1, GNPTG, PLXND1, MAPK9, TNK2, ATP13A1, ADCY7, PKD1P1, SGSM3,
MIB2, ZNF710, HDAC10, CIAO3, LETM1, ACTR1B, ASPNAT, AMBRA1, VEGFB, TMEM129, LEMD2, B4GALT7, TBC1D22A, PNPLA6, WDR24, MED16, GRK2, CYBC1, CORO1B, CROCC, FBXL14, FURIN, DGKQ, SCAND3, NEURL4,
NCOR2, TYMP, TKFC, CTD-2192J16.24, TNFRSF14, GAA, SHANK3, NOTCH1, PTOV1, CSK, ZNF618, CRB2, TRAPPC9, RUSF1, MAN2B2, VASH1, CDC5L, BTBD2, MAMDC4, HDAC5, CIITA, VWF, RAB43, SPHK2, TPST2,
TMEM8B, WASH6P, WFS1, MTRNR2L3, H6PD, UNKL, ADCY9, STK25, RHOH, RP11-1212A22.1, SCAP, IFT140, D2HGDH, ARVCF, SETD1B, NACC2, E4F1, SDF2L1, ATP13A2, NFIC, FAAP100, PACS2, STK11, RAI1, GTPBP1,
CLEC16A, DGKA, CTDSP1, LRPAP1, WDR74, TAF1D, RABEP2, EHMT1, IRF2BPL, PKD1P6, NPHP4, CARD9, ZNF75A, TBCD, FOXK1, PLXNB1, RNH1, ZDHHC8, HTT, MGAT4B, S1PR3, RHBDF1, NOP56, RALGDS, RARA,
CICP14, PPP2R3B, OPLAH, MINK1, SLC33A2, VWA1, ADAMTS2, SIDT2, UVSSA, TLE5, PRMT2IP, MRNIP, HDAC4, ACTG2, NDUFV1, ABCC10, HNRNPA1L3, RAD9A, PITPNM1, MYO9B, TECPR1, FAM180B, SPTBN2, TMEM94, TIGD5,
MICAL3, OGFOD3, TMC5, CUL7, NISCH, LLGL1, TRABD, CASKIN2, HYAL2, HAGH, UBE2O, HES7, LTBP3, CNNM3, TBC1D16, PTPRS, NAA60, MEGF8, GGA1, AARS2, MEF2D, RAPGEF1, ULK1, IGF2, FAM53B,
PRKD2, CCDC88C, SGSM2, PPP1R37, ACP5, PDGFRB, LMF1, ACAP3, RAB11B, CACFD1, ATP2A3, FKBP8, RPTOR, ZBTB46, ZNF335, AP2A1, LAMB2, ROGDI, TSC2, ENGASE, KLHL36, TNS2, PIGL, LDB1, XAB2,
GAS6, SEMA4C, GIGYF1, AMDHD2, CTDP1, WASH3P, PRR12, ADAMTS10, CST3, TTYH3, SLC45A4, SLC26A1, TNFRSF1A, TIMM29, RPL7P1, SLCO2B1, RP1-283E3.4, MLLT6, APOE, CAMTA2, EHMT2, SPON2, PHRF1, AP2A2, GOLGA2P7,
SLC12A7, HCFC1, PPP1R16A, ORMDL3, GLIS2, ZER1, EEF2K, SNED1, CAPN10, HERC2, CLDN5, EMILIN1, DOK6, ANKRD13D, SIN3B, C19orf48P, BRF1, ADAMTS7, CSF1R, CAMKK2, GMPPB, POR, FBXO46, TTLL3, TSPAN9,
KMT2D, PRICKLE3, ZNF517, AGAP3, CEP170B, WDR90, TNRC18, CLPTM1L, AC027682.1, MYO1G, KIAA2013, RNF44, CLCN7, C1QC, RP5-877J2.1, TBC1D10C, AKT1, FOXO4, SCAMP4, EPPK1, ZNF512B, ABCB8, MIGA2, EP400, LRP10
